Organism: Rattus norvegicus
Source: Rat Genome Database disease ontology annotations
Evidence codes: ISO sequence orthology

Genes annotated directly (1):
- Cc2d2a (coiled-coil and C2 domain containing 2A): ISO from OMIM; ISO from ClinVar PMID:17576681

Disease: COACH Syndrome 2
Identifier: DOID:9006277
Synonyms: COACH2
Parent terms: is a COACH syndrome
